Gene set: MAP kinase kinase kinase activity (GO:0004709)
Species: Drosophila melanogaster
Database: FlyEnrichr library GO Molecular Function 2018
Set type: genes annotated to a Gene Ontology molecular function

Genes (26):
Ask1, Takl1, btl, Pvr, Alk, CG3277, CG10702, htl, Egfr, slpr, Ror, dnt, sev, Drl-2, InR, Ddr, Nrk, Eph, Tie, drl, tor, Tak1, Tao, Mekk1, Ret,
Cad96Ca
